L-sorbose
Homo sapiens, DSigDB

Evidence: ChEMBL activity

Targets (1):
- KDM4A (lysine demethylase 4A): Potency 56234.1 nM
